Maize chlorotic mottle virus Kansas/1987: curated Gene Ontology annotations
Source: UniProt-GOA
Evidence codes: ISS sequence or structural similarity

host cell endoplasmic reticulum membrane (cellular component, GO:0044167)
- ORF4 (p7b): located in, ISS
